GO term: histone H3R2 demethylase activity
Species: Mus musculus
Database: Gene Ontology annotations
Description: Catalysis of the removal of the methyl group from a modified arginine residue at position 2 of the histone H3 protein. This is a dioxygenase reaction that is dependent on Fe(II) and 2-oxoglutarate.
Identifier: GO:0033746
Synonyms: histone demethylase activity (H3-R2 specific); histone H3-methyl-arginine-2 demethylase activity; histone H3-R2 demethylase activity; histone H3R2me demethylase activity
Parent terms: is a 2-oxoglutarate-dependent dioxygenase activity; is a histone H3 demethylase activity
Aspect: molecular function
Evidence codes: IEA electronic annotation; ISO sequence orthology; ISS sequence or structural similarity

Genes annotated directly (1):
- Jmjd6 (jumonji domain containing 6): enables, ISS; IEA; ISO
